Organism: Rattus norvegicus
Source: Rat Genome Database disease ontology annotations
Evidence codes: ISO sequence orthology

Genes annotated directly (1):
- Ifih1 (interferon induced with helicase C domain 1): ISO from ClinVar PMID:30965144

Further genes annotated to more specific terms (1):
Gsn

Disease: basal ganglia cerebrovascular disease
A pathological condition caused by impaired blood flow in the basal regions of cerebral hemispheres (BASAL GANGLIA), such as INFARCTION; HEMORRHAGE; or ISCHEMIA in vessels of this brain region including the lateral lenticulostriate arteries. Primary clinical manifestations include involuntary movements (DYSKINESIAS) and muscle weakness (HEMIPARESIS).
Identifier: DOID:10991
Synonyms: Basal Ganglia Vascular Disease; basal ganglia vascular diseases; Lenticulostriate Vascular Disease; Lenticulostriate Vascular Diseases; Lenticulostriate Vasculopathies; Lenticulostriate Vasculopathy
Parent terms: is a cerebrovascular disease; is a basal ganglia disease
Child terms with annotated genes: Basal Ganglia Hemorrhage (1)
